paratuberculosis
Homo sapiens, Harmonizome dataset GeneRIF Biological Term Annotations

Set type: biological term
Association: gene-biological term associations from literature-supported statements describing functions of genes
Measurement: association by literature curation

Genes (8):
- TLR4 (toll like receptor 4)
- NOD2 (nucleotide binding oligomerization domain containing 2)
- TLR2 (toll like receptor 2)
- IL12B (interleukin 12B)
- ATG16L1 (autophagy related 16 like 1)
- SLC11A1 (solute carrier family 11 member 1)
- CXCL10 (C-X-C motif chemokine ligand 10)
- SLC22A4 (solute carrier family 22 member 4)
